Transcription factor: AT1G29160
Organism: Arabidopsis thaliana
Source: AGRIS AtRegNet (part 1 of 4)

DAP-seq targets, PMID 27203113 (8713):
AT5G17760, AVA-P2, ERD7, AT5G05670, EFE, UMAMIT35, AT3G28690, AT1G13635, AT1G68490, CVP2, VIIIA, AT4G10810, RAP2.2, AT1G73440, AT1G30974, AT1G45140, AT5G57080, PRE1, UBP13, GH3.17, AT1G76230, GSTF11, AT5G58640, SULTR1;2, AT1G36950,
BAS1, AT3G22570, AT4G26701, AT3G21670, AT4G22165, AT5G59990, AT5G16450, AT1G61970, AT3G56050, AT1G30430, AT2G19160, MIR157a, ckl8, AT2G15250, WIP3, AT1G03040, GH9B1, AT5G58300, RAD50, NRPB9A, AT4G26990, AT5G15640, AT2G19440, FAD3, AT1G70420,
SKD1, AT1G60095, AT2G05935, AT1G10417, AT5G48690, AT1G47405, AT1G55546, AT5G27965, AT3G55840, AT3G16190, AT5G33421, NRAMP2, XIC, AT4G21110, AT3G09360, RD22, PYE, AT4G03260, AT3G48840, RHA2B, AT3G50780, AT5G35580, AT5G29550, AT3G19550, AT5G41550,
AT1G70630, AT1G27900, AT2G34950, SSI2, AT3G33572, AT1G74680, AT4G23370, AT1G16640, ARF9, AT1G19835, ISU1, AT4G01410, AT4G08275, AT5G15990, EPS1, ERD3, MIR867, AT1G36990, ABS2, AT2G19200, ANL2, RALFL22, MBD9, AT1G06580, SRF5,
AT5G41960, XIG, MGP2, AT1G53070, AT1G09665, TOM3, AT2G38510, AT2G01100, AT5G17820, CUC1, AT2G45670, FRD3, EDA32, AT1G47530, AT4G14661, AT2G17115, ARI5, AT1G78095, AT3G66654, STP1, AT3G17120, CSD2, AT2G19090, AT3G43490, AT2G16900,
AT3G29515, AT2G25730, NAC062, HK2, AT5G30060, D6PK, AT5G14520, AHP4, AT2G35120, AT3G42791, AT2G25460, AT3G27220, TPR7, NOL, AT4G33740, AT5G19750, PHS1, B73, AT4G15080, AT4G05260, AT4G08830, AT3G09385, U1A, AT4G12790, SKU5,
MEE27, AT2G26520, LUP2, AT2G28150, ECT3, AT5G03590, AGD9, AT5G10200, mMDH1, MYB99, SUC1, WRKY54, AT3G30335, AT3G57720, KNU, AT4G13210, AT3G63052, BON2, BUBR1, AT3G03560, AT1G23270, LPP3, AOX1D, AT1G60310, TSF,
AT1G44286, CYP715A1, AT1G31380, AT1G56400, AT5G22310, HSP60-2, AT2G37035, AT1G70944, IPK2BETA, AT4G07740, CIPK7, LHCB2.1, AT1G64920, AT4G29650, PMAT1, A/N-InvC, AT-HSFB2B, AT3G22240, AT5G16550, AT4G14920, AT4G12915, PAC1, LHCA4, MAKR5, SERK1,
AT5G36223, bHLH071, ASL15, AT2G25280, ARF17, LIL3:1, SYN2, AT3G56540, AT1G04000, AT5G41190, AT2G27315, HA8, TPS10, AT3G06090, AT1G36485, AT4G12115, AT4G11590, AT5G20460, NAC019, AT5G05795, STRS1, AT3G44160, AT5G46900, AT3G44705, AT1G30550,
AT5G40630, AT3G24610, AT4G36550, AT2G36355, AT1G04040, AT1G53220, AT4G01985, AT1G18000, AT2G07090, DEL2, AT1G56242, BZIP60, XIH, AT2G25760, AT3G11560, NRPB6A, AIL7, AT1G75730, PMT1, AT1G36640, AT4G18282, AT1G26930, NHL12, AT3G15650, AT5G54145,
AT2G06140, AT3G24670, RBP47C', AT5G11990, ABCB11, AT5G39245, BRS1, WSIP2, AT1G35560, AT4G31115, AT2G40460, AT1G72880, AT5G45500, AT5G07152, AT5G28545, AT3G18640, PP2C52, AT5G24890, AT3G02490, AT5G39205, CYP71A25, AT3G10760, CAP1, AT1G12672, AT2G36835,
AT4G19530, AT1G67865, PNG1, MYB36, AT3G54160, SUMO5, AT5G15010, SmD3, AT5G17700, AT3G47400, AT1G06880, SZF1, AT5G60978, AT1G27180, SVL4, AT4G04650, LpxK, AGO9, AT3G23300, DBP1, AT2G19755, AT5G58390, AT4G10500, AT2G37478, SUC2,
AT2G07100, AT5G45540, HAB1, AT3G30416, TT8, AT2G42700, PUB12, AGO3, AT4G07747, EDA14, MGP1, SCPL45, MFDX2, AT1G76460, AT4G24310, AT3G43402, ENODL4, AT3G07820, HIPP25, UCN, MGP, AT5G26805, AT2G46900, WPP1, QSOX2,
AT5G54090, AT3G56880, AT2G27940, AT3G57470, AT2G43260, AT3G30211, AT1G20800, AT2G25970, AT3G53070, DTA2, MGH3, AT5G45210, AT1G58007, AT1G28080, AT1G24735, GA20OX5, AT1G07040, AT3G59765, AT2G14450, AT2G05360, AT3G52285, AT3G61820, AT4G24060, AT4G07915, AT1G43030,
AT5G12190, AT1G70780, DL1D, AT1G70080, AT2G06400, IAA28, MLO9, AT5G61997, AT2G16190, BBX12, AT3G60110, AT5G52770, MYB73, AT1G43415, MRD1, UGT72B3, AT3G07870, HA5, AT4G35655, bZIP52, PAB8, MIR168a, AT3G60340, WAKL1, SNOR105,
AT1G49975, NTL9, TIM17-2, AT5G18980, AT1G30080, MUS81, AT3G46480, LCR57, AT4G09700, COPT6, TAF15, SS3, AT5G49610, AT2G03770, TGA1, AT5G45310, UBC1, TRFL1, RVE2, AT3G28040, BAG1, AT3G05770, SS1, TED3, AT2G44000,
AT3G26561, AT5G64341, AT2G34190, AT2G33010, AT4G01600, OCT1, AT2G34620, GAUT13, AT1G61667, AT1G66900, AT5G38096, ATB' GAMMA, CRF12, AT4G11540, RABA4C, APD1, AT5G49320, ATHB13, ADK1, SOT16, STH, AT1G56460, AT1G36290, AT1G74750, AT5G03610,
RLP55, BSK5, SGR9, APRR2, CDT1B, AT3G21650, AT2G24240, ATCRT1, PUM3, AT5G25102, BGLU28, ABCB12, AGL71, AT1G26660, AT4G09360, AT2G22941, tny, GlcNAc1pUT2, BEH1, AT2G34170, AT2G21905, ER, AT2G04700, AT1G07070, AT1G43387,
EDA16, GLK2, AT3G30220, AT1G25320, AT3G21080, HB-12, FUT12, AT3G49115, PLP4, AT3G18050, AT5G32605, bZIP4, AT3G61310, AT3G26470, AT4G30993, AT5G44418, AT4G00560, AT3G23930, AT2G15017, EXO, AT5G08180, AT-P4H-1, AT3G24518, UGT73B3, ARI2,
CPK21, GBF6, AT5G43790, SYP112, AT3G44050, AT4G26120, AT1G06690, AT1G42200, ADSS, EBF1, AT2G19010, AT5G50860, AT3G62490, EB1a, AT3G52260, AT4G02930, ECS1, ACO3, AT1G37020, UBQ9, FBA5, AT4G04260, AT3G22421, AT4G21660, AT4G18840,
AT1G09160, EMB2369, AT3G28540, ANNAT1, AT3G29771, AT5G40700, AT5G58370, AT4G12490, AT1G33475, scpl44, AT1G16680, GATA5, AT2G28480, AT1G68780, IRT3, FRI, AT3G10930, AT4G34555, TOE2, EXPA15, IQD23, AGL62, AT5G10455, ANAC026, AT4G35070,
AT5G27860, AT1G36933, ANK, AT5G65340, AT3G33148, AT1G02630, AT4G02482, LCR35, AT5G12050, CRK3, emb1441, GUS2, AT1G55750, AT1G63295, AT1G76892, GMII, SP1L4, NST1, AT1G42525, AT5G54360, LBD18, AT1G47860, AT1G33080, LARP1c, EDA24,
AT3G19370, AT5G17570, AT5G47700, AT4G34750, AT3G59750, EMB1444, NANA, AT2G11820, AT5G65250, AT3G43521, AT1G20720, YDA, AT1G56390, AT4G00130, UBP11, PTM, AT3G16560, AT1G53645, AT5G45690, AT5G29613, Z-ISO, XTH33, ARV1, AT3G05620, AT2G12060,
BLH7, AT2G04580, AT2G13970, SOS4, AT2G03700, AT2G04037, AT1G42450, AT3G10190, AT4G04525, AT1G18210, AT1G35535, AT1G75388, KEG, AT2G11620, AT2G13851, AT1G35570, AT1G32110, AT2G24700, AT3G53820, AT3G60328, AT1G79420, AT1G80360, AT5G28400, AT5G06560, EXP3,
AT2G07510, LCR7, AT1G19490, AT5G66815, ARF4, AT1G08125, AT5G28050, AT1G64580, AT5G25050, AT3G19440, AT2G02700, AT1G45180, CBL, AT1G70550, AT1G17300, IMK2, RH36, AT2G20820, TSA1, AT1G58050, MYB69, AT3G45750, AT1G77765, AT1G42740, AT3G18940,
MUG8, AT5G40540, ABCG29, AT2G20724, AT5G61120, ALMT9, AT5G26090, AT2G03500, AT2G04090, AT3G61160, AT5G60670, MIR849, IQD27, AT4G02090, SYP41, AT4G00920, AT2G41830, AT2G22805, BZIP53, AT2G07811, SUB1, NF-YA8, GSL03, AT2G14843, AT5G56220,
AT3G42806, AT1G01930, AT3G02370, AT5G51795, La2, AT5G05140, JAZ11, AT1G14048, HMA4, GH9B6, NET1B, AT1G14090, AT5G12910, HDA9, AT5G11475, PRR2, AT2G10530, AT1G56670, AT1G77655, AT4G31740, AT3G59150, ATLP-1, AT1G68670, ILP1, AT5G26770,
AT5G11600, AT5G34871, LOX3, BRG3, AT5G47430, AT2G27680, AT5G18540, UVR8, FIP37, AT3G21920, AT4G37240, AT4G36860, AT1G41860, SSR16, RR20, AT1G23910, VPS20.2, AGL28, AT4G08945, AT1G58090, AT2G17540, AT3G06890, AT3G50620, BASL, AT4G16330,
CIL, AT4G23770, SUE4, FAF3, AT1G09645, AT3G29618, AT5G42200, AT3G63230, AT4G19829, AT4G04670, AT3G44080, GH9C2, AT4G13455, APG8A, AT4G11200, AT2G11135, ARF1, AT5G05570, AT3G06210, CLT1, AGL6, ARA12, RCAR3, AT1G05710, AS1,
AT5G63060, AT1G35270, AT3G11673, AT1G75810, AT1G30814, AT1G61255, AT1G20680, RPL9, NET1C, AT1G36680, AT2G15360, HB53, KUP9, AT4G27435, AT1G09812, SD2-5, PDF2.1, PCN, AT5G66180, MAN1, AT3G14190, PAP17, NCLPP7, AT5G01260, AT1G09250,
AT5G46890, ADT4, AT1G42703, DELTA-OAT, AT5G58100, CPK28, ASD2, ORC3, AT1G57710, UGT85A1, CER10, AT2G41960, AT1G45010, PP2-A6, AT1G53023, PHO2, AT1G75000, AT3G02910, BBX26, AT2G38820, NF-YA6, AT1G72200, GSA2, AT5G02700, AS2,
AT2G03291, MYB21, AT1G12790, AT1G66860, AT4G28330, AT3G45490, MAP3KA, AT2G19940, AT2G28710, AMSH1, AT2G27160, NADP-ME2, AT5G24870, BB, RAD51B, TBL8, AT1G34660, SR1, AT2G11522, TMKL1, AT3G48980, AT1G76910, AT1G02710, AT3G17350, AT4G29680,
AT3G18280, OPT3, RKP, AT4G06646, AT5G07620, LAX3, NCED6, AT4G25400, ENODL20, AT3G20557, AT2G21460, NRT2.6, PRP39-2, PK3, MIR842, VGDH2, BGAL5, AT3G56370, AT2G25670, EP1, AT1G61390, AT3G49210, EXPA14, AT5G20080, AT3G43722,
CLPR1, AT2G11440, CHR5, GIL1, AT1G36920, AFP2, PUCHI, AT5G12043, AT3G52390, WRKY32, AT5G56160, MIR394b, AT1G77940, PID, AT5G42660, AT3G50320, BAM2, AT4G39270, AT5G17590, AT1G07550, NAC069, AT1G64625, AT1G61980, RBOH F, AT1G30016,
AT4G13960, AT1G29160, AT3G29080, MIR844, AT3G06019, AT3G53590, AT1G35600, AT4G19580, NF-YC8, AT1G56310, AT5G28935, LCR43, WNK7, BGAL1, AT5G16286, AT5G35470, AT1G34360, GSL09, AT3G32023, PRK, VFB2, NAC044, AT1G78640, AT1G09440, AGL24,
AT5G21110, AT1G51870, MIOX5, AT1G28395, AT1G73875, AT3G45120, AT3G12840, GATA15, GRF4, GA2OX2, AT1G68270, AT5G21105, EXO70F1, RLP56, AT5G26080, AT1G22410, NAC101, AT1G56020, AT5G22760, HSFB4, ACI1, AT3G43870, AT5G49800, AT2G40233, AT4G29710,
AT5G34431, AT5G24155, ASB1, MT2B, MLP168, AT5G06790, AT1G27135, AT4G06491, BIK1, AT1G08270, AT3G15250, ERF15, STP6, AT1G11915, AT4G10895, AT3G52580, AT1G30740, AT3G44325, AT5G23170, AT3G17580, AT5G08500, AT5G39785, CCH, UGT85A3, AT5G48465,
AT1G36225, AT5G67490, AT3G46190, RRC1, AT4G03460, AT3G52470, AT5G14495, AT3G57930, UAP56a, ATP3, AT3G29773, EDA34, WNK1, NAC053, TGG2, AT5G62576, AT4G17587, EIL2, AT2G45540, ckl12, PGIP1, AT1G47655, MYB111, AT4G24910, AT1G67120,
AT5G61412, AT4G17100, ARFA1B, LCR17, TRM24, AT3G57950, AT4G02480, PLAT3, ABCG5, AT5G02505, ARP1, CTF2B, AT1G78170, AT3G26782, AT3G05700, AT1G22250, PKP-BETA1, GGP3, AT3G25130, COP1, AT5G14690, AT1G54840, AT5G55870, bZIP7, AT1G36030,
AT3G62620, AT1G30060, AT2G22880, CLE16, AT3G13980, RBP47C, AT3G58600, AT2G25305, AT2G19310, AT1G67510, AT4G12750, FLC, AT1G76728, AT3G59540, LCR36, AT5G57480, AT1G28390, SUVH3, AT5G42720, EDS16, AT1G27670, GH3.9, AT1G05920, IQD30, emb1688,
MIR393b, AT1G79520, AT2G19210, AT5G55780, MAP70-2, AT1G34250, UMAMIT21, AT1G62270, AT4G35987, AT2G11600, AT2G24440, AT5G49640, AT1G36020, AT5G09960, AT5G47970, AT3G10610, AT1G11060, EMB2279, AT1G67720, AT3G26935, ECA1, AT3G48440, AT5G27895, AT1G53039, SUP,
UBP1B, AT4G12432, AT5G35610, AT2G05632, AT4G26490, FTSH12, AT5G58412, AT5G04210, AT3G21810, AT3G12260, AT3G50376, AT3G11120, CAM1, AT1G22440, AT5G51570, AT3G43170, AT1G43145, AT3G52900, AT1G79240, COL2, AT4G03230, AT3G43900, AT2G27060, AT2G14180, SEU,
AT5G01300, AT2G27140, AT4G20830, NET1A, FKD1, SAUR36, AT1G62863, PUB14, AT1G45030, BLH4, BOR1, AT2G28510, GOS12, WRKY29, AT3G31996, AT1G44020, GUS3, AZG2, PFA-DSP2, ZIP3, SMG7, UTR2, AT2G34150, IDD16, AT2G30960,
AT4G31140, CTEXP, AT3G50380, AT1G71240, ESP1, AT2G23960, AT4G29450, EMB1467, AT5G16720, SAUL1, AT5G66220, XPO1B, AT5G15670, AT3G05675, AT5G09210, AT5G60650, CCT, TCX2, AT1G43997, GA1, AT2G19240, ICK3, MIR164b, AT1G50130, AT2G06410,
BSK6, AT3G30120, AT5G24390, FCA, DMS11, AT3G46430, AT1G31250, AT3G60310, AT5G56050, AT2G16410, AT4G11450, AT1G72270, TIFY8, UBC28, AT1G49800, AT5G14370, ENODL16, SRF1, AT4G07770, SUB, AT1G74410, AT4G14358, DEAR2, AT1G03340, ESR1,
AT1G60995, AT1G43040, AT5G36240, AT1G56210, AT5G22550, AT3G13260, GAS41, AT5G40470, PDIL5-3, AT3G42830, VPS15, AT4G19130, AT3G48410, ERF13, EDA21, PHT3;3, TEM1, POLGAMMA1, AT5G17850, AT3G31440, AT1G33440, AT1G35350, AT1G21520, SRF6, AT4G08145,
GLTP2, GA3OX3, AT2G05550, ATB' DELTA, AT4G11810, AT5G58160, SKS2, RPA2, AT1G19160, AT1G62305, KAN3, HMGB5, AT2G14840, LOG3, AT5G56430, AIL5, AT2G23940, ERF104, AT1G51175, GSL12, AT1G29730, AT3G14260, IAA15, SWEET7, CYP71B27,
AT5G08200, AT2G32110, AT5G56440, AT4G23390, AP2, AT3G45160, AT4G13070, PYL4, MFDX1, AT3G58720, AT3G54040, AT1G69580, AT1G02650, AT1G07520, HVA22D, AT2G03740, AT2G05025, AT5G66370, AT2G15320, AT5G39532, AT1G27385, IPT1, AT5G14480, AT3G55650, HTB2,
AT5G36200, AT3G23740, AT1G21530, AT4G16070, SCPL19, APS2, AT4G33800, AT3G09200, AT4G17240, AT2G23950, AT2G40310, AT3G45390, AAE13, UGE3, AT3G11500, PDIL1-5, SPS2F, ABCB1, AT3G62560, AT2G34140, AT1G15740, AT1G04430, CLE43, AT1G80220, AT4G32470,
GAI, DAR6, AT4G11175, DEG8, IMPA-4, CDKC;1, AT2G11345, AT2G23840, AT1G04880, AT4G14301, AT5G50990, DGAT3, AT2G15030, OPS, AT2G43340, PKT3, AT3G62890, XTH30, AT4G13650, AT1G68552, MOD1, SCC3, BSK2, CW9, AT4G12950,
SCAB1, AT5G44910, AT3G61790, AT3G14890, SMO2-1, AT3G56480, AT2G18220, AT2G22690, AT3G20460, AT2G35820, NDT1, AT3G04250, AT4G13100, AT1G15330, HA1, GH9B5, AT3G47910, bHLH121, AT4G21216, AT3G29634, HB-3, PFK6, AT4G39690, TBL9, SOL1,
AT1G30320, AT5G16610, AT1G60070, AT2G28870, VLN2, AT4G08872, AT2G26790, AT4G04440, AT3G22520, AT1G70400, AT2G36410, AT4G02340, ASG1, AT5G64690, AT2G03240, AT5G11580, AT1G67270, AT4G39760, VLN5, AT3G48237, TIC21, TOM20-3, AT3G05220, AT3G57120, SPI,
AT5G19190, CLE4, AT4G06571, PAP19, AT1G79290, DAG1, AT3G29187, GATA1, CASP1, AT3G59350, AT4G35240, MAP70-1, AT3G32980, AT1G29660, AT3G23760, AT1G63420, RPS28, AT5G43570, AT4G20320, EXPA17, AT3G50640, AT1G71690, AT2G37950, AT1G27540, AT1G50390,
GATL10, AT3G08030, AT3G10260, AT5G33075, AT4G13575, AT5G35960, AT3G33084, LBO1, AT5G52680, MAP65-7, AT1G66490, TGA3, ASG4, AT5G20110, OBF5, AT5G66500, AT3G45630, AT4G13590, AT4G32360, AT2G27320, AT2G05570, AT2G11220, IAMT1, QC, FIM1,
AT1G36510, AT3G10915, AT3G62080, AT5G25770, AT1G01453, AT2G48080, AT4G18220, AT3G30150, RTFL10, AT5G50805, AT1G77250, AT5G37840, SPA4, CYP38, SNAP33, ACD6, SGT1A, AT3G05725, CNGC5, EHD1, AT5G21222, NPSN12, AT3G51870, AT5G46010, AT2G07280,
4CL1, PRXCB, SPL14, AT5G10020, AT5G67430, PEP, AT1G36420, GRP17, SGA2, AT3G17261, AT1G49610, AT5G28644, AT4G39860, RFC1, XTH10, CPSF160, PLR1, AT5G48650, TOC132, TOC120, AT2G44040, AT1G31485, AT5G23400, AT1G10690, HB2,
AT2G25920, HEXO3, RLP29, AT1G12938, AT3G25840, AT5G24915, CUC2, AT5G50011, AT3G49551, AT1G04290, AT1G12050, ABCC3, AT2G14600, MPK10, RBL2, MYBL2, CYP81D11, AT1G36060, AT5G63710, ATSRL1, UBC20, AT3G46240, AT1G35900, U2.4, NMT2,
AT4G27660, AT3G01300, HAM4, PRAF1, KUP6, AT1G77540, Tudor2, AT2G26340, TAS3, AT3G21330, SUVH7, AT3G50940, AT3G28923, AT1G60670, AT5G44730, AT5G28672, AT3G29050, AT2G28120, TPR16, DME, ORC5, AT3G14780, AT5G16740, MIR822, AT5G40620,
PRK6, TBL6, AT1G10890, VTE5, PSL4, DGK6, AT3G07450, VIK, AT2G17320, AT4G33380, PIS2, CRA1, AT4G06489, AT5G12410, AT1G70130, AT1G36960, AT3G31320, AT3G59926, AT4G34760, EDA2, TRM20, OVA6, RGF4, AT1G56610, AT1G12250,
TET7, AT4G14470, AT3G52561, AT1G29810, AT1G02020, AT2G25190, AT1G70380, MGDC, AT1G55840, HAG2, AT3G15630, AT3G44410, CLE27, AT5G28662, AT1G60160, TAG1, OBE1, AT1G76140, PARP1, AT1G48598, ATARD2, AT2G29880, AT4G28690, AT3G44716, AT5G14470,
AT5G23380, NET1D, RALFL4, PIF3, AT1G31940, AT4G03920, AT3G20730, ABCI20, ATRAD17, MYB9, UCNL, AT1G45120, AT3G27809, SHW1, AT3G24460, PP2-B5, AT1G56640, AT2G17880, AT5G51195, AT1G58265, CCT2, DWF1, AT1G01073, AT1G57690, AT4G29580,
GDPD3, AT5G48060, AT3G10470, XTH16, EME1A, AT1G34320, AT5G20780, AT1G43723, AT3G29260, MPK5, XRN4, DCL1, AT3G51350, AT5G52840, AT5G57500, AT1G66760, AT2G20723, MAK10, AT4G04315, AT5G44770, AT3G45910, WRKY55, AT1G69252, AT4G20210, ATPK7,
AT3G47210, AT2G19650, PLT1, AT2G39500, GATL5, AT5G27800, CHX20, SNZ, MYB70, FUM2, HEMG2, EDF3, FMO GS-OX4, AT1G44890, AT4G21360, AT1G62650, PERK1, AAP4, AT2G46640, AT4G07516, AT5G25757, AT1G51538, AT1G54890, AT1G51570, WOX8,
GLX1, ATS1, AT2G20280, AT3G60960, AT5G49900, FZR2, AT3G53065, AT2G44930, PDLP3, AT4G38070, AT2G11150, AT3G30510, AT2G42910, LECRKA4.2, AT5G10970, AT2G15730, FAS1, AT3G25200, OVA2, SWEET12, AT2G40230, LHT1, KIN10, AT4G23740, AT1G62981,
COBL2, AT1G04670, AT2G27480, AAE3, AT1G07100, PUB22, AT4G28290, AT1G20180, AT2G24950, AT5G37570, AT3G07890, FAF2, BGLU31, AT5G42560, AT3G20898, AT2G03420, AT2G05820, AT1G33250, AT5G36190, AT5G48970, EMB2730, AT5G34867, AT2G26380, AT3G25719, EMB3147,
AT5G28970, AT1G71870, FBW2, CYCA2;4, AT5G53740, AT4G28400, AT1G25300, AT3G18560, AT1G67900, AT3G53490, BRX, AT1G77480, MIR160c, LTP, MIF3, MYB119, AT3G62630, AT1G09410, AT3G19055, NRPB8A, CYP71B19, PAL1, AT3G47130, AT2G15025, AT1G71710,
AT3G28330, URH1, AT3G43310, AT1G67650, WRKY64, AT1G43665, AT1G31850, AT3G24420, AT4G02660, GATA12, AT1G21150, FAD2, AT3G21481, AT1G78030, AT3G46086, AT5G35430, ATM1, AT3G50810, HKT1, ARAC5, AT2G44660, AT3G44370, AT3G21140, PP2-A7, UMAMIT9,
AT3G50020, AT2G30020, CRF1, AT3G17900, AT1G73530, SAPX, AT3G44960, AT1G16500, AT3G07150, AT1G58235, AT2G46580, AT5G03130, PHV, AT5G65040, AT5G38100, AT3G44093, AT3G63006, AT3G12320, AT2G41330, AT5G11460, DHDPS1, AT5G26100, PEX11C, AT5G03668, TRFL6,
AT1G18660, AT3G04903, AT5G48800, RR23, CYP81D1, ARR11, AT1G54070, GIS2, CYP705A13, WPP2, SNOR95, AT1G32337, AT5G42430, ACHT5, AT2G40925, AT1G08165, AT4G32870, AT1G50732, MYB28, ENODL14, AT5G33436, PFK7, AT1G31440, MEE21, AT5G17270,
AT3G03290, AT1G24577, AT2G42835, RGS1, AT1G32570, HB22, TIP2, AT1G27008, AT4G19510, HSFA3, AT1G72190, AT3G44950, AT2G14510, AT2G11462, AT1G44674, AT1G69790, AT4G16790, AT3G17560, AT4G00580, AT-HSFA7B, AT1G56418, AT1G24200, AT2G04795, AT4G16380, TTL,
RIP4, AT5G61100, AT5G24130, AT3G11250, AGT3, AT2G41930, AT2G37030, AT1G78250, AT2G11350, AT3G09405, AT1G48290, LCR12, HCF136, PA2, AT5G22970, AT3G60690, AT1G36745, AT5G56865, RALFL3, AT1G26790, PIN6, CXE12, AT4G08090, AT2G15170, AT2G06770,
AT3G52870, AT3G54120, AT3G29790, LBD38, ddf2, AT1G63170, AT1G77640, AT4G13580, AT1G55928, AT5G03330, TTL1, AT5G17650, AT1G51520, AGL39, PTL, AT2G02400, MMZ3, RAB8C, AT2G07835, CR4, AT1G12120, AT5G56810, MLO2, AT1G73885, HAC2,
AT3G61389, THA1, ARI12, VIP1, LD, FHY3, AT5G38035, AT2G10120, UPL4, AT1G21000, AGL36, AT3G44640, AT2G31290, RHA3A, AT4G08395, AT5G22780, PYRD, AT5G19740, AT5G11220, AT4G32350, HK1, CPK30, AT5G01020, AT2G19300, AT3G29820,
SHV3, AT2G05560, ABI1, DPMS3, RAP2.7, AT3G51320, PYL11, AT2G14520, ACL, AT5G48710, PSS1, AT2G17990, CPK29, CDS5, AT5G22190, AT2G15325, VAMP727, GXM3, AT4G32990, AT2G16592, AT3G03970, AT1G43777, AT5G24557, AT2G01275, AT5G09460,
PRR1, AT3G11580, EXPB3, MEF20, AT2G47790, AT3G29830, ATL2, NRT2.2, AT5G37440, APC3, AT3G60560, AT3G18670, AT2G18196, CYP71B12, AT3G60238, AT2G19120, OASA2, AT3G51940, YUC5, ARFA1D, AT3G41761, AT3G12730, CYP98A3, AT2G20350, AT2G39360,
AT4G25610, AT2G30160, ABF4, CYCA1;1, AT3G46585, AT1G09580, AT4G04690, ARI9, AT4G10630, AT5G15660, IQD22, AT1G02380, AT1G35960, AT5G18500, AT4G34670, AT1G28100, AT3G07274, 4CL2, AT4G20800, MPK17, HB20, AT1G77890, SD1-29, AT5G51740, MOS1,
SWEET14, AT3G27390, HB51, AT1G69070, AT4G31360, AT5G08400, RHD6, AT3G05160, FH6, NIA2, AT4G14980, GONST4, AT2G36402, AT1G23620, CHR38, AT4G02620, ATP-PRT2, AT5G23970, AT1G29980, AT4G13990, ATL9, AT5G21940, AT4G30350, AT2G01913, AT3G02120,
AT3G04850, AT1G20910, AT2G45460, ERD1, AT4G33070, 5PTase14, HMA2, UGT76B1, MLH1, AT2G14500, AT4G24025, FES1, AT5G47660, AT3G27420, AT2G35738, AT5G52270, AT5G27010, DGK4, AT4G19970, BRI1, AT5G05010, ERD4, AT5G67120, AT5G12450, AT5G59360,
AT1G43675, LrgB, AT5G54200, DEAR3, AT4G14490, AT3G59650, AT3G02715, AT5G26848, AT4G17590, 3BETAHSD/D2, AT3G26910, FLS3, AT5G42860, AT5G07020, AT4G03566, RCI2A, AT3G06520, AT1G14570, AT1G01840, UKL3, AT1G67328, BG5, AT1G54217, TIM, GT18,
AT1G19230, AT1G77680, AT4G01455, EME1B, CASP5, AT4G37095, NTMC2T6.1, CKA1, ABCB28, AT2G21195, AT3G22550, SCY1, AT3G07090, AT1G11120, AT1G19810, AT1G55210, MYB27, ABCB2, AT5G03890, AT2G42170, AT5G02950, AT2G13150, AT5G12360, DOF2.4, AT5G47610,
AT1G50110, AT2G01900, AT1G04230, AT3G58550, AT5G57625, CYP86A2, ATOEP16-2, AT1G52350, AT1G52000, EXO70C2, AT5G32450, AT1G22230, AT4G11120, AT1G49310, NdhT, AT4G01290, AT5G45000, AT4G14250, AT1G04684, GID1C, AT4G02910, GH9B18, DXPS3, AT2G18162, NSH3,
AGL17, PLC5, AT1G34400, DIC2, SHH2, TIM9, AT1G77885, GTE7, AT5G09462, SLD1, CSLA03, FDM1, AT1G75600, NAC004, ENODL15, AT5G01430, AT1G69990, HA3, AT5G41760, AT5G07890, TOPP6, DUF4, DAZ1, AT4G38940, AT1G57670,
AT3G15040, AT5G60590, UBP15, DXPS1, ARIA, EICBP.B, ATGP4, AT3G24150, AT2G46100, AT4G17140, NAC047, AT5G29029, AT1G42440, AT1G37100, AT4G03923, AT1G10652, AT1G12660, AT4G36170, AT5G65760, AT3G03726, AT5G38000, AT1G61270, FRA3, AT1G78890, EPR1,
HDG7, WES1, AT5G53240, G18E, AT3G24710, KEA2, COPT4, AT1G66100, SPL5, ZFP4, AT1G51340, AT1G17500, BBX21, AT1G34750, RUXF, LCR33, AT5G50840, AT2G06750, AT3G45851, AT4G19180, AT2G26267, AT3G55540, HAC5, AT1G02990, OFP13,
MIR169i, AT3G19100, AT3G59040, AT5G37240, AT5G65470, AT4G05497, AT4G32860, OXS3, AT5G03600, AT2G43945, AT5G38975, AT4G12060, EIF4A1, MYB116, PRMT4A, ZPR1, AT5G37940, VAP27-2, ABCC13, AT5G34864, AT5G35400, AT4G26660, AT1G62030, YSL1, MPL1,
AT3G04020, AT2G40110, ATMAP65-6, AT3G48380, CLE22, LNG1, AVA-P4, AT3G12760, AT5G23235, AT3G22150, GNC, CYP72A8, AT3G08600, AT5G28285, PUB17, GAMMA-TIP, ARR9, AT1G19690, AT3G43740, AT4G14622, AT4G12410, MAP65-5, UGT72E2, AT3G19680, AT5G01170,
AT1G36070, CYP84A4, AT5G59050, LBD21, AT2G31005, NAPRT1, AT4G08570, AT1G54450, AT5G34869, AT3G16800, AT1G62210, AT2G10940, SYN4, AT5G10890, SIB1, AT4G29000, AT5G23665, AT5G61560, AT4G11410, AT3G30222, AT5G11870, AT1G17285, AGP27, CLE45, MYB59,
AT3G55240, Tic32-IVa, AT5G06490, AT3G43575, AT1G23500, EMF1, RCF3, AT5G17070, SK2, AT4G08820, AT5G45470, AT1G09575, AT2G16300, AT5G43910, AT1G74458, ARL, AT3G13000, AT1G20823, HEI10, AT1G05577, BGAL9, AT1G75800, MYB80, AUG4, AT5G07330
